Organism: Homo sapiens
Source: Harmonizome dataset DisGeNET Gene-Disease Associations
Set type: disease
Association: gene-disease associations curated from genetic association studies
Measurement: genetic association by data aggregation from genome-wide association and other genetic association studies

Genes (11):
- ARHGEF5 (Rho guanine nucleotide exchange factor 5)
- EDN1 (endothelin 1)
- ERVW-1 (endogenous retrovirus group W member 1, envelope)
- HAVCR1 (hepatitis A virus cellular receptor 1)
- IFNA1 (interferon alpha 1)
- IFNA13 (interferon alpha 13)
- IFNB1 (interferon beta 1)
- IFNG (interferon gamma)
- NPC1 (NPC intracellular cholesterol transporter 1)
- TIMELESS (timeless circadian regulator)
- TLR4 (toll like receptor 4)

Gene set: Filoviridae Infections
Link: https://www.disgenet.org/browser/0/1/0/C0242917
